Organism: Homo sapiens
Source: Harmonizome dataset GO Molecular Function Annotations 2025
Set type: molecular function
Association: gene-molecular function associations from curated gene annotations
Measurement: association by literature curation

Genes (29):
- ACTMAP (actin maturation protease)
- ANPEP (alanyl aminopeptidase, membrane)
- BLMH (bleomycin hydrolase)
- CTSH (cathepsin H)
- ENPEP (glutamyl aminopeptidase)
- ERAP1 (endoplasmic reticulum aminopeptidase 1)
- ERAP2 (endoplasmic reticulum aminopeptidase 2)
- JMJD7 (jumonji domain containing 7)
- KDM8 (lysine demethylase 8 (putative))
- LAP3 (leucine aminopeptidase 3)
- LNPEP (leucyl and cystinyl aminopeptidase)
- LTA4H (leukotriene A4 hydrolase)
- LVRN (laeverin)
- METAP1 (methionyl aminopeptidase 1)
- METAP1D (methionyl aminopeptidase type 1D, mitochondrial)
- METAP2 (methionyl aminopeptidase 2)
- MMP14 (matrix metallopeptidase 14)
- MMP15 (matrix metallopeptidase 15)
- MMP16 (matrix metallopeptidase 16)
- MMP17 (matrix metallopeptidase 17)
- NAALADL1 (N-acetylated alpha-linked acidic dipeptidase like 1)
- NPEPPS (aminopeptidase puromycin sensitive)
- RNPEP (arginyl aminopeptidase)
- RNPEPL1 (arginyl aminopeptidase like 1)
- TPP2 (tripeptidyl peptidase 2)
- TRHDE (thyrotropin releasing hormone degrading enzyme)
- XPNPEP1 (X-prolyl aminopeptidase 1)
- XPNPEP2 (X-prolyl aminopeptidase 2)
- XPNPEP3 (X-prolyl aminopeptidase 3)

Set: aminopeptidase activity
Catalysis of the hydrolysis of N-terminal amino acid residues from in a polypeptide chain. (Gene Ontology, GO_0004177)
Link: http://amigo.geneontology.org/amigo/term/GO:0004177
